Factor: HMGXB4 (HMG-box containing 4)
Organism: Homo sapiens
Source: GTRD 20.06 (part 2 of 4)
Method: at least one ChIP-seq meta-cluster of the factor in the promoter, -1000 to +100 bp from the transcription start site

Bound genes, continued:
ENSG00000142539, ENSG00000144785, ENSG00000149557, ENSG00000151327, ENSG00000152926, ENSG00000154874, ENSG00000158169, ENSG00000159216, ENSG00000163156, ENSG00000163602, ENSG00000164053, ENSG00000164616, ENSG00000165121, ENSG00000166848, ENSG00000167774, ENSG00000167807, ENSG00000168852, ENSG00000169093, ENSG00000170919, ENSG00000172014, ENSG00000173366, ENSG00000175170, ENSG00000176124, ENSG00000176222, ENSG00000176912,
ENSG00000177337, ENSG00000178081, ENSG00000178636, ENSG00000178734, ENSG00000178882, ENSG00000179362, ENSG00000180015, ENSG00000180071, ENSG00000180385, ENSG00000181135, ENSG00000181741, ENSG00000182057, ENSG00000182621, ENSG00000183308, ENSG00000184414, ENSG00000185168, ENSG00000186184, ENSG00000186301, ENSG00000186369, ENSG00000186854, ENSG00000188002, ENSG00000188223, ENSG00000196096, ENSG00000196295, ENSG00000196605,
ENSG00000196741, ENSG00000197099, ENSG00000197536, ENSG00000197912, ENSG00000197943, ENSG00000198211, ENSG00000198948, ENSG00000200084, ENSG00000202360, ENSG00000203321, ENSG00000203441, ENSG00000203546, ENSG00000203761, ENSG00000203804, ENSG00000204060, ENSG00000204121, ENSG00000204709, ENSG00000204860, ENSG00000205360, ENSG00000205534, ENSG00000206120, ENSG00000206417, ENSG00000206549, ENSG00000206828, ENSG00000213160,
ENSG00000213204, ENSG00000213228, ENSG00000213297, ENSG00000213355, ENSG00000213486, ENSG00000213783, ENSG00000213888, ENSG00000213904, ENSG00000214106, ENSG00000214265, ENSG00000214347, ENSG00000214369, ENSG00000214439, ENSG00000214559, ENSG00000214646, ENSG00000214826, ENSG00000214900, ENSG00000214999, ENSG00000215067, ENSG00000215110, ENSG00000215154, ENSG00000215221, ENSG00000215447, ENSG00000215464, ENSG00000215483,
ENSG00000215790, ENSG00000215878, ENSG00000216519, ENSG00000216775, ENSG00000216906, ENSG00000217372, ENSG00000218175, ENSG00000218363, ENSG00000218617, ENSG00000218902, ENSG00000220347, ENSG00000220412, ENSG00000220804, ENSG00000223349, ENSG00000223398, ENSG00000223458, ENSG00000223473, ENSG00000223478, ENSG00000223503, ENSG00000223508, ENSG00000223509, ENSG00000223725, ENSG00000223745, ENSG00000223768, ENSG00000223799,
ENSG00000223813, ENSG00000223935, ENSG00000224032, ENSG00000224086, ENSG00000224093, ENSG00000224157, ENSG00000224321, ENSG00000224358, ENSG00000224505, ENSG00000224579, ENSG00000224616, ENSG00000224786, ENSG00000224897, ENSG00000224916, ENSG00000224988, ENSG00000225046, ENSG00000225138, ENSG00000225173, ENSG00000225407, ENSG00000225442, ENSG00000225446, ENSG00000225506, ENSG00000225511, ENSG00000225640, ENSG00000225650,
ENSG00000225774, ENSG00000225806, ENSG00000225850, ENSG00000225914, ENSG00000225969, ENSG00000225975, ENSG00000225979, ENSG00000226212, ENSG00000226239, ENSG00000226242, ENSG00000226314, ENSG00000226435, ENSG00000226580, ENSG00000226747, ENSG00000226803, ENSG00000226864, ENSG00000226944, ENSG00000226968, ENSG00000227014, ENSG00000227036, ENSG00000227038, ENSG00000227110, ENSG00000227175, ENSG00000227201, ENSG00000227236,
ENSG00000227262, ENSG00000227370, ENSG00000227383, ENSG00000227482, ENSG00000227492, ENSG00000227540, ENSG00000227589, ENSG00000227775, ENSG00000227790, ENSG00000227907, ENSG00000228144, ENSG00000228201, ENSG00000228265, ENSG00000228274, ENSG00000228288, ENSG00000228293, ENSG00000228323, ENSG00000228327, ENSG00000228393, ENSG00000228432, ENSG00000228522, ENSG00000228616, ENSG00000228624, ENSG00000228782, ENSG00000228835,
ENSG00000228839, ENSG00000228903, ENSG00000228933, ENSG00000228956, ENSG00000229112, ENSG00000229143, ENSG00000229204, ENSG00000229276, ENSG00000229291, ENSG00000229334, ENSG00000229388, ENSG00000229498, ENSG00000229539, ENSG00000229582, ENSG00000229766, ENSG00000229922, ENSG00000229931, ENSG00000229947, ENSG00000230021, ENSG00000230084, ENSG00000230185, ENSG00000230438, ENSG00000230515, ENSG00000230530, ENSG00000230555,
ENSG00000230570, ENSG00000230641, ENSG00000230647, ENSG00000230658, ENSG00000230695, ENSG00000230710, ENSG00000230731, ENSG00000230866, ENSG00000230955, ENSG00000231160, ENSG00000231170, ENSG00000231187, ENSG00000231207, ENSG00000231304, ENSG00000231424, ENSG00000231441, ENSG00000231547, ENSG00000231703, ENSG00000231770, ENSG00000231793, ENSG00000231856, ENSG00000231909, ENSG00000231988, ENSG00000231991, ENSG00000232022,
ENSG00000232098, ENSG00000232104, ENSG00000232202, ENSG00000232406, ENSG00000232504, ENSG00000232909, ENSG00000232912, ENSG00000233008, ENSG00000233081, ENSG00000233098, ENSG00000233396, ENSG00000233483, ENSG00000233672, ENSG00000233720, ENSG00000233780, ENSG00000233797, ENSG00000233825, ENSG00000233871, ENSG00000233937, ENSG00000233975, ENSG00000234233, ENSG00000234279, ENSG00000234350, ENSG00000234494, ENSG00000234509,
ENSG00000234571, ENSG00000234688, ENSG00000234928, ENSG00000235010, ENSG00000235021, ENSG00000235035, ENSG00000235042, ENSG00000235084, ENSG00000235214, ENSG00000235237, ENSG00000235354, ENSG00000235371, ENSG00000235494, ENSG00000235663, ENSG00000235910, ENSG00000236021, ENSG00000236153, ENSG00000236255, ENSG00000236307, ENSG00000236347, ENSG00000236352, ENSG00000236405, ENSG00000236519, ENSG00000236527, ENSG00000236711,
ENSG00000236751, ENSG00000236816, ENSG00000237073, ENSG00000237107, ENSG00000237126, ENSG00000237166, ENSG00000237265, ENSG00000237298, ENSG00000237301, ENSG00000237361, ENSG00000237436, ENSG00000237499, ENSG00000237601, ENSG00000237753, ENSG00000237854, ENSG00000237879, ENSG00000237980, ENSG00000238045, ENSG00000238085, ENSG00000238132, ENSG00000238164, ENSG00000238166, ENSG00000238221, ENSG00000238279, ENSG00000238287,
ENSG00000238344, ENSG00000239828, ENSG00000239899, ENSG00000239944, ENSG00000239969, ENSG00000239985, ENSG00000240063, ENSG00000240216, ENSG00000240429, ENSG00000242073, ENSG00000242136, ENSG00000242198, ENSG00000242337, ENSG00000242507, ENSG00000242759, ENSG00000242797, ENSG00000243024, ENSG00000243225, ENSG00000243243, ENSG00000243491, ENSG00000244036, ENSG00000244153, ENSG00000244167, ENSG00000244265, ENSG00000244283,
ENSG00000244300, ENSG00000244513, ENSG00000244619, ENSG00000244668, ENSG00000244879, ENSG00000245059, ENSG00000245322, ENSG00000245330, ENSG00000245552, ENSG00000245750, ENSG00000245768, ENSG00000245904, ENSG00000245910, ENSG00000245958, ENSG00000246250, ENSG00000246263, ENSG00000246334, ENSG00000246560, ENSG00000246877, ENSG00000247199, ENSG00000247317, ENSG00000247324, ENSG00000247699, ENSG00000247844, ENSG00000248050,
ENSG00000248092, ENSG00000248161, ENSG00000248235, ENSG00000248275, ENSG00000248334, ENSG00000248503, ENSG00000248621, ENSG00000248821, ENSG00000248926, ENSG00000248993, ENSG00000249085, ENSG00000249141, ENSG00000249216, ENSG00000249240, ENSG00000249378, ENSG00000249494, ENSG00000249540, ENSG00000249673, ENSG00000249679, ENSG00000249738, ENSG00000249819, ENSG00000249898, ENSG00000249967, ENSG00000249996, ENSG00000250049,
ENSG00000250061, ENSG00000250106, ENSG00000250222, ENSG00000250264, ENSG00000250299, ENSG00000250362, ENSG00000250387, ENSG00000250508, ENSG00000250622, ENSG00000250634, ENSG00000250770, ENSG00000250914, ENSG00000250938, ENSG00000250999, ENSG00000251003, ENSG00000251026, ENSG00000251079, ENSG00000251118, ENSG00000251131, ENSG00000251151, ENSG00000251161, ENSG00000251184, ENSG00000251298, ENSG00000251357, ENSG00000251445,
ENSG00000251516, ENSG00000251583, ENSG00000251604, ENSG00000252139, ENSG00000252211, ENSG00000253047, ENSG00000253172, ENSG00000253234, ENSG00000253330, ENSG00000253390, ENSG00000253428, ENSG00000253445, ENSG00000253477, ENSG00000253535, ENSG00000253549, ENSG00000253552, ENSG00000253603, ENSG00000253633, ENSG00000253669, ENSG00000253695, ENSG00000253720, ENSG00000253771, ENSG00000253819, ENSG00000253865, ENSG00000253882,
ENSG00000253917, ENSG00000254054, ENSG00000254363, ENSG00000254483, ENSG00000254554, ENSG00000254610, ENSG00000254635, ENSG00000254678, ENSG00000254692, ENSG00000254699, ENSG00000254732, ENSG00000254854, ENSG00000254929, ENSG00000254979, ENSG00000255045, ENSG00000255052, ENSG00000255054, ENSG00000255093, ENSG00000255104, ENSG00000255121, ENSG00000255136, ENSG00000255139, ENSG00000255182, ENSG00000255234, ENSG00000255254,
ENSG00000255326, ENSG00000255401, ENSG00000255432, ENSG00000255439, ENSG00000255507, ENSG00000255508, ENSG00000255517, ENSG00000255585, ENSG00000255672, ENSG00000255790, ENSG00000255835, ENSG00000255921, ENSG00000255966, ENSG00000255992, ENSG00000256007, ENSG00000256028, ENSG00000256030, ENSG00000256100, ENSG00000256164, ENSG00000256206, ENSG00000256377, ENSG00000256407, ENSG00000256448, ENSG00000256514, ENSG00000256591,
ENSG00000256594, ENSG00000256646, ENSG00000256826, ENSG00000256861, ENSG00000256925, ENSG00000256950, ENSG00000256966, ENSG00000257129, ENSG00000257135, ENSG00000257155, ENSG00000257327, ENSG00000257355, ENSG00000257379, ENSG00000257433, ENSG00000257489, ENSG00000257767, ENSG00000257800, ENSG00000257808, ENSG00000257830, ENSG00000257878, ENSG00000258017, ENSG00000258082, ENSG00000258101, ENSG00000258168, ENSG00000258186,
ENSG00000258256, ENSG00000258311, ENSG00000258325, ENSG00000258446, ENSG00000258457, ENSG00000258465, ENSG00000258504, ENSG00000258529, ENSG00000258539, ENSG00000258592, ENSG00000258653, ENSG00000258655, ENSG00000258658, ENSG00000258665, ENSG00000258668, ENSG00000258674, ENSG00000258677, ENSG00000258704, ENSG00000258790, ENSG00000258813, ENSG00000258881, ENSG00000258924, ENSG00000258957, ENSG00000258982, ENSG00000258999,
ENSG00000259054, ENSG00000259060, ENSG00000259080, ENSG00000259130, ENSG00000259132, ENSG00000259164, ENSG00000259171, ENSG00000259215, ENSG00000259228, ENSG00000259235, ENSG00000259251, ENSG00000259275, ENSG00000259288, ENSG00000259349, ENSG00000259353, ENSG00000259354, ENSG00000259363, ENSG00000259467, ENSG00000259474, ENSG00000259522, ENSG00000259577, ENSG00000259579, ENSG00000259580, ENSG00000259669, ENSG00000259687,
ENSG00000259699, ENSG00000259738, ENSG00000259753, ENSG00000259774, ENSG00000259788, ENSG00000259827, ENSG00000259867, ENSG00000259923, ENSG00000259943, ENSG00000259984, ENSG00000260000, ENSG00000260018, ENSG00000260057, ENSG00000260093, ENSG00000260101, ENSG00000260148, ENSG00000260170, ENSG00000260173, ENSG00000260213, ENSG00000260219, ENSG00000260249, ENSG00000260274, ENSG00000260281, ENSG00000260282, ENSG00000260285,
ENSG00000260338, ENSG00000260342, ENSG00000260352, ENSG00000260404, ENSG00000260411, ENSG00000260420, ENSG00000260430, ENSG00000260475, ENSG00000260493, ENSG00000260498, ENSG00000260526, ENSG00000260537, ENSG00000260565, ENSG00000260571, ENSG00000260608, ENSG00000260669, ENSG00000260678, ENSG00000260702, ENSG00000260714, ENSG00000260729, ENSG00000260735, ENSG00000260778, ENSG00000260927, ENSG00000261002, ENSG00000261029,
ENSG00000261067, ENSG00000261071, ENSG00000261094, ENSG00000261130, ENSG00000261147, ENSG00000261202, ENSG00000261348, ENSG00000261423, ENSG00000261439, ENSG00000261459, ENSG00000261485, ENSG00000261514, ENSG00000261522, ENSG00000261553, ENSG00000261575, ENSG00000261595, ENSG00000261717, ENSG00000261884, ENSG00000261886, ENSG00000262099, ENSG00000262445, ENSG00000262481, ENSG00000262583, ENSG00000262587, ENSG00000262633,
ENSG00000262660, ENSG00000262691, ENSG00000262879, ENSG00000263212, ENSG00000263293, ENSG00000263307, ENSG00000263370, ENSG00000263620, ENSG00000263934, ENSG00000264057, ENSG00000264070, ENSG00000264093, ENSG00000264187, ENSG00000264289, ENSG00000264300, ENSG00000264443, ENSG00000264488, ENSG00000264538, ENSG00000264589, ENSG00000264630, ENSG00000264668, ENSG00000264775, ENSG00000264813, ENSG00000264920, ENSG00000265257,
ENSG00000265342, ENSG00000265451, ENSG00000265818, ENSG00000266202, ENSG00000266302, ENSG00000266441, ENSG00000266575, ENSG00000266824, ENSG00000266929, ENSG00000266950, ENSG00000266955, ENSG00000266969, ENSG00000267001, ENSG00000267002, ENSG00000267036, ENSG00000267084, ENSG00000267110, ENSG00000267191, ENSG00000267228, ENSG00000267239, ENSG00000267261, ENSG00000267278, ENSG00000267280, ENSG00000267282, ENSG00000267314,
ENSG00000267321, ENSG00000267322, ENSG00000267334, ENSG00000267335, ENSG00000267385, ENSG00000267395, ENSG00000267396, ENSG00000267416, ENSG00000267552, ENSG00000267618, ENSG00000267699, ENSG00000267751, ENSG00000267760, ENSG00000267827, ENSG00000267852, ENSG00000267905, ENSG00000267986, ENSG00000268061, ENSG00000268107, ENSG00000268133, ENSG00000268186, ENSG00000268643, ENSG00000268750, ENSG00000268790, ENSG00000268858,
ENSG00000268889, ENSG00000269038, ENSG00000269054, ENSG00000269118, ENSG00000269139, ENSG00000269303, ENSG00000269403, ENSG00000269476, ENSG00000269533, ENSG00000269590, ENSG00000269637, ENSG00000269755, ENSG00000269921, ENSG00000269954, ENSG00000269961, ENSG00000270136, ENSG00000270299, ENSG00000270316, ENSG00000270332, ENSG00000270344, ENSG00000270419, ENSG00000270435, ENSG00000270604, ENSG00000270607, ENSG00000270673,
ENSG00000270775, ENSG00000270876, ENSG00000270889, ENSG00000271040, ENSG00000271099, ENSG00000271119, ENSG00000271150, ENSG00000271443, ENSG00000271495, ENSG00000271538, ENSG00000271576, ENSG00000271714, ENSG00000271727, ENSG00000271849, ENSG00000271853, ENSG00000271855, ENSG00000271857, ENSG00000271888, ENSG00000271938, ENSG00000271949, ENSG00000272081, ENSG00000272086, ENSG00000272104, ENSG00000272146, ENSG00000272162,
ENSG00000272172, ENSG00000272192, ENSG00000272195, ENSG00000272205, ENSG00000272259, ENSG00000272273, ENSG00000272277, ENSG00000272282, ENSG00000272384, ENSG00000272410, ENSG00000272438, ENSG00000272459, ENSG00000272502, ENSG00000272523, ENSG00000272524, ENSG00000272525, ENSG00000272556, ENSG00000272562, ENSG00000272617, ENSG00000272645, ENSG00000272657, ENSG00000272663, ENSG00000272677, ENSG00000272679, ENSG00000272692,
ENSG00000272693, ENSG00000272710, ENSG00000272721, ENSG00000272741, ENSG00000272752, ENSG00000272762, ENSG00000272822, ENSG00000272869, ENSG00000272888, ENSG00000272894, ENSG00000272896, ENSG00000272916, ENSG00000272921, ENSG00000272931, ENSG00000272933, ENSG00000272969, ENSG00000272980, ENSG00000272994, ENSG00000273004, ENSG00000273047, ENSG00000273049, ENSG00000273062, ENSG00000273066, ENSG00000273137, ENSG00000273154,
ENSG00000273155, ENSG00000273171, ENSG00000273179, ENSG00000273184, ENSG00000273189, ENSG00000273249, ENSG00000273297, ENSG00000273340, ENSG00000273345, ENSG00000273432, ENSG00000273596, ENSG00000273674, ENSG00000273724, ENSG00000273734, ENSG00000274259, ENSG00000274269, ENSG00000274322, ENSG00000274430, ENSG00000274562, ENSG00000274605, ENSG00000274760, ENSG00000274798, ENSG00000274823, ENSG00000274874, ENSG00000275161,
ENSG00000275198, ENSG00000275294, ENSG00000275386, ENSG00000275395, ENSG00000275406, ENSG00000275646, ENSG00000275674, ENSG00000275688, ENSG00000275772, ENSG00000275944, ENSG00000276087, ENSG00000276089, ENSG00000276116, ENSG00000276141, ENSG00000276206, ENSG00000276386, ENSG00000276538, ENSG00000276678, ENSG00000276685, ENSG00000276784, ENSG00000276805, ENSG00000276892, ENSG00000277072, ENSG00000277112, ENSG00000277427,
ENSG00000277511, ENSG00000277524, ENSG00000277602, ENSG00000277653, ENSG00000277755, ENSG00000277986, ENSG00000278013, ENSG00000278050, ENSG00000278144, ENSG00000278400, ENSG00000278773, ENSG00000278822, ENSG00000278952, ENSG00000278966, ENSG00000279035, ENSG00000279063, ENSG00000279068, ENSG00000279114, ENSG00000279122, ENSG00000279140, ENSG00000279253, ENSG00000279259, ENSG00000279271, ENSG00000279283, ENSG00000279306,
ENSG00000279369, ENSG00000279407, ENSG00000279423, ENSG00000279446, ENSG00000279472, ENSG00000279546, ENSG00000279602, ENSG00000279609, ENSG00000279613, ENSG00000279650, ENSG00000279663, ENSG00000279691, ENSG00000279708, ENSG00000279711, ENSG00000279742, ENSG00000279744, ENSG00000279753, ENSG00000279799, ENSG00000279806, ENSG00000279840, ENSG00000279852, ENSG00000279859, ENSG00000279865, ENSG00000279877, ENSG00000279879,
ENSG00000279884, ENSG00000279886, ENSG00000279901, ENSG00000279930, ENSG00000279983, ENSG00000280022, ENSG00000280032, ENSG00000280046, ENSG00000280129, ENSG00000280151, ENSG00000280161, ENSG00000280177, ENSG00000280233, ENSG00000280277, ENSG00000280302, ENSG00000280303, ENSG00000280331, ENSG00000280400, ENSG00000280414, ENSG00000280440, ENSG00000280530, ENSG00000280560, ENSG00000280607, ENSG00000280671, ENSG00000280734,
ENSG00000280778, ENSG00000280890, ENSG00000280893, ENSG00000280916, ENSG00000280987, ENSG00000281126, ENSG00000281311, ENSG00000281348, ENSG00000281501, ENSG00000281808, ENSG00000281937, ENSG00000282199, ENSG00000282206, ENSG00000282278, ENSG00000282381, ENSG00000282827, ENSG00000282836, ENSG00000282840, ENSG00000282870, ENSG00000282988, ENSG00000282996, ENSG00000283010, ENSG00000283162, ENSG00000283196, ENSG00000283208,
ENSG00000283224, ENSG00000283245, ENSG00000283263, ENSG00000283299, ENSG00000283352, ENSG00000283515, ENSG00000283528, ENSG00000283549, ENSG00000283590, ENSG00000283627, ENSG00000283635, ENTPD1-AS1, ENTPD2, ENTPD4, ENTREP3, ENY2, EOGT, EOLA2, EOLA2-DT, EP300, EP400, EP400P1, EPAS1, EPB41, EPB41L4B,
EPC1, EPC1-AS1, EPCIP-AS1, EPDR1, EPG5, EPHA2, EPHB1, EPHB3, EPHB4, EPHB6, EPHX1, EPHX2, EPM2A, EPM2AIP1, EPN1, EPOR, EPPK1, EPRS1, EPS15, EPS15L1, EPS8, EPS8L1, EPS8L2, EPS8L3, ERBB2,
ERBB3, ERBIN, ERCC1, ERCC3, ERCC4, ERCC5, ERCC6L, ERCC6L2, ERCC6L2-AS1, ERF, ERFE, ERGIC3, ERH, ERI1, ERI2, ERLEC1, ERLIN1, ERLIN2, ERMAP, ERMARD, ERMN, ERMP1, ERN1, ERO1A, ERV3-1,
ERVK3-1, ESAM, ESAM-AS1, ESCO1, ESCO2, ESF1, ESPL1, ESPN, ESPNL, ESR2, ESRP1, ESRP2, ESRRA, ESS2, ESYT1, ESYT2, ESYT3, ETAA1, ETF1, ETFA, ETFDH, ETHE1, ETNK1, ETNK1-DT, ETNK2,
ETNPPL, ETS2, ETV2, ETV3, ETV5, ETV6, EVA1A, EVA1B, EVI5, EVL, EVPL, EWSR1, EXD1, EXD2, EXD3, EXO1, EXO5, EXOC1, EXOC2, EXOC3L1, EXOC3L4, EXOC5, EXOC6B, EXOC7, EXOG,
EXOSC1, EXOSC3, EXOSC5, EXOSC6, EXOSC7, EXOSC8, EXOSC9, EXT1, EXT2, EXTL1, EXTL3, EXTL3-AS1, EZH1, EZH2, EZR, F10, F12, F2, F2R, F2RL1, F3, F5, F7, F8, FA2H,
FAABTP, FAAH, FAAH2, FAAP20, FAAP24, FABP5P3, FADS1, FADS2, FAF1, FAF2, FAH, FAHD1, FAHD2A, FAIM, FAM107B, FAM110A, FAM111A, FAM111A-DT, FAM114A2, FAM117A, FAM117B, FAM120B, FAM124A, FAM131B-AS2, FAM133B,
FAM133GP, FAM135A, FAM135B, FAM13A, FAM13B, FAM149B1, FAM156A, FAM157A, FAM162A, FAM168A, FAM168B, FAM177B, FAM184A, FAM185A, FAM187A, FAM193A, FAM193B, FAM199X, FAM204A, FAM20A, FAM20B, FAM20C, FAM216A, FAM217B, FAM219A,
FAM21EP, FAM220A, FAM222B, FAM227B, FAM228B, FAM234B, FAM241A, FAM241B, FAM27C, FAM3A, FAM3C, FAM43A, FAM43B, FAM47E, FAM47E-STBD1, FAM50B, FAM53B, FAM66B, FAM66C, FAM76B, FAM81A, FAM86B1, FAM86B2, FAM86B3P, FAM86EP,
FAM86FP, FAM86KP, FAM86MP, FAM8A1, FAM91A1, FAN1, FANCA, FANCD2, FANCG, FANCI, FANCL, FANK1, FAR2-AS1, FAR2P3, FARP1, FARS2, FASN, FASTK, FASTKD1, FASTKD2, FASTKD3, FASTKD4, FAT1, FAT3, FAUP4,
FAXC, FBF1, FBL, FBLL1, FBLN1, FBN3, FBRS, FBXL12, FBXL13, FBXL14, FBXL16, FBXL17, FBXL19, FBXL2, FBXL20, FBXL3, FBXL4, FBXL5, FBXL6, FBXL8, FBXL9P, FBXO10, FBXO11, FBXO15, FBXO17,
FBXO22, FBXO25, FBXO28, FBXO3, FBXO31, FBXO32, FBXO34, FBXO34-AS1, FBXO36, FBXO38, FBXO4, FBXO42, FBXO43, FBXO44, FBXO45, FBXO46, FBXO48, FBXO6, FBXO7, FBXO9, FBXW11, FBXW4, FBXW5, FBXW8, FCAMR,
FCF1, FCGRT, FCHO1, FCHO2, FCHSD2, FCRL3-AS1, FCSK, FDFT1, FDPS, FDX2, FDXACB1, FDXR, FEM1A, FEM1B, FER, FER1L4, FERMT1, FERMT2, FERRY3, FEZ2, FGD4, FGD6, FGF18, FGF20, FGF7,
FGF8, FGF9, FGFR1, FGFR2, FGFR3P6, FGFR4, FGG, FGGY, FGL1, FH, FHAD1, FHIP1A, FHIP1A-DT, FHIP1B, FHIP2A, FHL1P1, FHL2, FHOD3, FIBP, FICD, FIG4, FIGN, FIGNL1, FILIP1L, FIP1L1,
FIRRE, FIRRM, FITM2, FKBP10, FKBP11, FKBP15, FKBP1A, FKBP4, FKBP7, FKRP, FKTN, FKTN-AS1, FLCN, FLII, FLJ13224, FLJ30679, FLJ33534, FLJ38576, FLNA, FLNB, FLNC-AS1, FLOT1, FLRT3, FLT3LG, FLVCR1,
FLVCR1-DT, FLVCR2, FLYWCH1, FLYWCH2, FMC1, FMC1-LUC7L2, FMNL1, FMNL2, FMNL3, FMO4, FMO5, FMOD, FN1, FNBP1, FNBP1L, FNDC1, FNDC3A, FNDC3B, FNDC5, FNIP2, FNTA, FNTB, FO704657.1, FOSB, FOSL1,
FOSL2, FOSL2-AS1, FOXA1, FOXA2, FOXA3, FOXC1, FOXD3, FOXD3-AS1, FOXJ2, FOXJ3, FOXK2, FOXL1, FOXN2, FOXN3-AS1, FOXO4, FOXP2, FOXP4, FOXP4-AS1, FOXQ1, FOXRED1, FOXRED2, FP565171.1, FPGS, FPR1, FRA10AC1,
FRAS1, FRAT1, FRAT2, FRG1, FRG1-DT, FRG1BP, FRG1CP, FRG1HP, FRMD3, FRMD4B, FRMD5, FRMD6, FRMD6-AS1, FRS2, FRS3, FRY, FSAF1, FSD1, FSD1L, FSIP1, FSIP2, FST, FSTL3, FTCD, FTCDNL1,
FTL, FTO, FTSJ3, FUBP1, FUCA1, FUNDC2, FUOM, FUS, FUT5, FUT6, FUT8, FUZ, FXN, FXR1, FXR2, FXYD2, FXYD6, FYCO1, FYN, FYRD1, FYTTD1, FZD1, FZD3, FZD4, FZD4-DT,
FZD5, FZD9, G2E3, G3BP1, G3BP2, G6PC3, G6PD, GAA, GAB2, GABARAP, GABARAPL1, GABARAPL2, GABBR1, GABBR2, GABPA, GAD1, GADD45A, GADD45B, GADD45GIP1, GADL1, GAK, GALE, GALK1, GALK2, GALNS,
GALNT1, GALNT10, GALNT11, GALNT12, GALNT18, GALNT4, GALT, GAN, GAPDH, GAPDHP16, GAPVD1, GAR1, GAR1-DT, GAREM1, GARNL3, GARS1, GAS1RR, GAS2, GAS2L1, GASK1B, GASK1B-AS1, GATA2, GATA4, GATA6, GATA6-AS1,
GATAD2A, GATAD2B, GATB, GATC, GATD1, GATD1-DT, GATD3, GATM, GBA1, GBA2, GBX2, GBX2-AS1, GCA, GCAT, GCC1, GCC2, GCC2-AS1, GCFC2, GCGR, GCH1, GCHFR, GCLC, GCLM, GCN1, GCNT1,
GDA, GDF15, GDF5, GDF9, GDI1, GDPD1, GDPD2, GDPD3, GDPD5, GEMIN4, GEMIN5, GEMIN6, GEMIN7, GEMIN8, GET3, GFER, GFI1, GFI1B, GFM1, GFM2, GFOD3P, GGA1, GGA2, GGA3, GGACT,
GGCTP1, GGCX, GGNBP2, GGPS1, GGT6, GGT7, GH1, GHET1, GHITM, GHR, GHRHR, GHRL, GHRLOS, GID8, GIGYF2, GIHCG, GIN1, GINM1, GINS1, GINS2, GINS3, GINS4, GIPC1, GIPC2, GIPR,
GIT1, GJC2, GJC3, GK, GK5, GKAP1, GLA, GLB1, GLB1L, GLDC, GLI1, GLI2, GLIPR1L1, GLIPR1L2, GLIS2, GLIS2-AS1, GLMN, GLMP, GLO1, GLOD4, GLOD5, GLRA1, GLRX3, GLRX5, GLS,
GLS2, GLT8D2, GLTPD2, GLUD1, GLUD1P2, GLUD1P3, GLUL, GLYATL1-AS1, GLYCTK, GM2A, GMCL1, GMDS, GMEB2, GMFG, GMNN, GMPPA, GMPR2, GMPS, GNA11, GNA12, GNAI2, GNAI3, GNAL, GNAQ, GNAS,
GNAT1, GNAZ, GNB1, GNB1-DT, GNB2, GNB5, GNE, GNG10, GNG4, GNL1, GNL3, GNL3L, GNPAT, GNPDA1, GNPDA2, GNPNAT1, GNPTAB, GNS, GOLGA1, GOLGA5, GOLGA6A, GOLGA7, GOLGA7B, GOLGA7B-DT, GOLGA8A,
GOLIM4, GOLPH3, GON4L, GON7, GOPC, GORAB, GORAB-AS1, GORASP1, GORASP2, GOSR1, GOSR2, GOT1, GOT1-DT, GOT2, GPAA1, GPALPP1, GPATCH2, GPATCH3, GPATCH4, GPATCH8, GPBP1L1, GPC2, GPC3, GPC6, GPCPD1,
GPD1, GPD1L, GPER1, GPHN, GPHRA, GPHRB, GPI, GPKOW, GPN1, GPN2, GPN3, GPNMB, GPR107, GPR108, GPR137, GPR158, GPR160, GPR162, GPR17, GPR176, GPR176-DT, GPR19, GPR199P, GPR3, GPR35,
GPR37L1, GPR6, GPR63, GPR78, GPRC5B, GPRC5C, GPS1, GPS2, GPSM3, GPX1, GPX3, GPX4, GRAMD1A, GRAMD1C, GRAMD4, GRASLND, GRB10, GRB14, GRB2, GRB7, GREB1, GREB1L, GREB1L-DT, GRHL1, GRHPR,
GRIA2, GRIFIN, GRIK4, GRIN2A, GRIN2C, GRIN3B, GRINA, GRK2, GRK3, GRK4, GRK6, GRM1, GRM2, GRM8, GRN, GRPEL1, GRPEL2, GRPR, GRWD1, GSAP, GSDME, GSE1, GSEC, GSK3A, GSK3B,
GSK3B-DT, GSKIP, GSPT1, GSTA2, GSTA4, GSTCD, GSTK1, GSTM4, GSTO1, GSTO2, GSTZ1, GSX1, GTF2A1-AS1, GTF2A2, GTF2B, GTF2E2, GTF2F1, GTF2F2, GTF2H2C, GTF2H3, GTF2H5, GTF2I, GTF2IP12, GTF2IP4, GTF2IRD1,
GTF3A, GTF3C3, GTF3C5, GTPBP1, GTPBP2, GTPBP3, GTPBP4, GTPBP8, GUCD1, GUCY1A2, GUF1, GULP1, GUSB, GUSBP1, GUSBP11, GUSBP2, GUSBP5, GVQW3, GYG1, GYS1, GZF1, H1-0, H1-10, H1-2, H1-4,
H1-5, H1-9P, H2AC14, H2AC16, H2AC17, H2AC20, H2AC21, H2AC6, H2AC7, H2AC8, H2AX, H2AZ1, H2AZ2-DT, H2BC14, H2BC17, H2BC18, H2BC21, H2BC4, H2BC5, H2BC7, H2BC8, H3-3A, H3-3B, H3C10, H3C12,
H3C4, H3P1, H3P3, H3P32, H3P41, H3P9, H4C11, H4C12, H4C16, H4C2, H4C3, H4C4, H4C5, H4C8, H6PD, HAAO, HACD1, HACE1, HACL2, HADHA, HADHB, HAGH, HAGLR, HAL, HAMP,
HAPLN1, HAPLN2, HAPSTR1, HARBI1, HARS1, HARS2, HAS2, HASPIN, HAT1, HAUS2, HAUS3, HAUS4, HAUS5, HAUS5-DT, HAX1, HBEGF, HBP1, HBQ1, HBS1L, HCCS, HCCS-DT, HCFC1R1, HCFC2, HCG15, HCG18,
HCG20, HCG25, HCG27, HCG9, HCN1, HCN3, HCP5, HDAC1, HDAC10, HDAC11, HDAC11-AS1, HDAC2, HDAC4, HDAC4-AS1, HDAC5, HDAC7, HDDC3, HDGF, HDHD2, HDHD3, HDIP1, HDLBP, HEATR1, HEATR5A, HEATR5A-DT,
HEATR6, HEBP1, HEBP2, HECTD1, HECTD3, HECTD4, HELB, HELZ, HELZ2, HEMK1, HEMK2, HEPACAM, HERC2P2, HERC3, HERC4, HERC5, HERC6, HERPUD1, HES1, HES4, HES6, HEXA, HEXA-AS1, HEXB, HEXIM1,
HEXIM2, HEY2, HEY2-AS1, HEYL, HGD, HGFAC, HGSNAT, HHATL, HHATL-AS1, HHEX, HIBADH, HIBCH, HIC1, HIC2, HID1, HIF1A, HIF1AN, HIGD2B, HIKESHI, HILPDA, HILPDA-AS1, HINT1, HINT2, HINT3, HIP1,
HIP1R, HIPK1, HIPK1-AS1, HIPK2, HIRA, HIRIP3, HIST1H3B, HIST1H3C, HIST2H2AA4, HIVEP1, HJURP, HJV, HK2, HK2-DT, HLA-A, HLA-DMA, HLA-E, HLA-F-AS1, HLA-K, HLCS, HLCS-AS1, HLF, HM13, HM13-IT1, HMCN1,
HMG20B, HMGA1, HMGB1, HMGB2, HMGB3P22, HMGCL, HMGCR, HMGCS1, HMGN1, HMGN2, HMGN3, HMGN3-AS1, HMGN4, HMGN5, HMGXB3, HMGXB4, HMMR, HMOX1, HMOX2, HMSD, HNF1A, HNF1A-AS1, HNF1B, HNF4A-AS1, HNF4G,
HNRNPA1, HNRNPA2B1, HNRNPA3, HNRNPAB, HNRNPC, HNRNPD, HNRNPDL, HNRNPF, HNRNPH1, HNRNPH2, HNRNPL, HNRNPLL, HNRNPR, HNRNPU, HNRNPUL1, HOGA1, HOMER1, HOMER2, HOMEZ, HOOK1, HOOK2, HOXA10-HOXA9, HOXA4, HOXA5, HOXA6,
HOXB5, HOXC10, HOXC5, HOXC6, HOXC9, HOXD1, HPCAL1, HPD, HPF1, HPN, HPS1, HPS3, HPS4, HPX, HRAS, HRCT1, HRH3, HROB, HS3ST2, HS3ST3B1, HS3ST5, HS6ST1, HSBP1, HSBP1L1, HSCB,
HSD11B1L, HSD17B1-AS1, HSD17B10, HSD17B11, HSD17B12, HSD17B14, HSD17B3-AS1, HSD17B4, HSD17B6, HSD17B7, HSD17B7P2, HSD3B7, HSD52, HSDL1, HSDL2, HSF2BP, HSF4, HSP90AA1, HSP90AB1, HSPA12A, HSPA12A-AS1, HSPA13, HSPA1B, HSPA2, HSPA2-AS1,
HSPA4, HSPA4L, HSPA5, HSPA6, HSPA8, HSPB1, HSPB6, HSPB7, HSPB9, HSPD1, HSPE1, HSPE1-MOB4, HTD2, HTR1E, HTR5A, HTR7, HTR7P1, HTRA2, HTT, HUS1, HUWE1, HVCN1, HYAL2, HYOU1, HYPK,
IAH1, IARS1, IARS2, IBA57, IBA57-DT, ICAM1, ICAM2, ICAM3, ICE2, ID1, ID2, ID2-AS1, ID3, IDE, IDH1, IDH1-AS1, IDH3A, IDH3B, IDI1, IDS, IDUA, IER2, IER3, IER3IP1, IER5,
IER5L, IFFO1, IFFO2, IFI27L1, IFI35, IFIH1, IFIT3, IFITM1, IFITM2, IFNAR1, IFNGR1, IFNL4P1, IFRD1, IFT122, IFT140, IFT25, IFT38, IFT46, IFT56, IFT70B, IFT74, IFT80, IFT81, IFTAP, IGBP1
